Organism: Homo sapiens
Source: Gene Ontology annotations
Aspect: biological process
Evidence codes: IBA biological aspect of ancestor; IMP mutant phenotype

Genes annotated directly (2):
- RB1 (RB transcriptional corepressor 1): involved in, IMP PMID:20551165
- CHAMP1 (chromosome alignment maintaining phosphoprotein 1): involved in, IMP PMID:21063390; IBA

Further genes annotated to more specific terms (2):
- BOD1 (biorientation of chromosomes in cell division 1)
- AURKB (aurora kinase B)

GO term: sister chromatid biorientation
The cell cycle process in which sister chromatids establish stable attachments to microtubules emanating from opposite spindle poles.
Identifier: GO:0031134
Synonyms: chromosome biorientation; sister kinetochore biorientation
Parent terms: is a attachment of spindle microtubules to kinetochore; part of sister chromatid segregation
Child terms with annotated genes: mitotic sister chromatid biorientation (2)
